leucettamine B
Homo sapiens, DSigDB

Evidence: ChEMBL activity

Targets (7):
- CLK3 (CDC like kinase 3)
- DYRK1A (dual specificity tyrosine phosphorylation regulated kinase 1A)
- DYRK2 (dual specificity tyrosine phosphorylation regulated kinase 2)
- CLK2 (CDC like kinase 2)
- CLK1 (CDC like kinase 1)
- CLK4 (CDC like kinase 4)
- DYRK1B (dual specificity tyrosine phosphorylation regulated kinase 1B)
